cytoplasmic translational termination
Macaca mulatta, Gene Ontology annotations

The process resulting in the release of a polypeptide chain from the ribosome in the cytoplasm, usually in response to a termination codon.

Identifier: GO:0002184
Parent terms: is a translational termination; part of cytoplasmic translation
Aspect: biological process
Evidence codes: IBA biological aspect of ancestor

Genes annotated directly (1):
- ETF1 (eukaryotic translation termination factor 1): involved in, IBA
